Set: 17671223-Table1
Species: Homo sapiens
Database: Harmonizome dataset GeneSigDB Published Gene Signatures
Study: PMID:17671223
Link: http://genesigdb.org/genesigdb/signaturedetail.jsp?signatureId=17671223-Table1
Set type: PubMedID
Association: gene-PubMedID associations by PubMedID of publication reporting gene signature
Measurement: association by data aggregation

Genes (21):
CCRL2, CXCL1, CXCL2, CXCL6, CXCR4, IL13RA1, IL15, IL15RA, IL17RB, IL18, IL1A, IL1B, IL1R1, IL1R2, IL1RN, IL27RA, IL36G, IL4R, IL6, IL7R, PHIP
